GO term: carnitine transmembrane transport
Species: Pseudomonas aeruginosa PAO1
Database: Gene Ontology annotations
Description: The directed movement of carnitine across a membrane.
Identifier: GO:1902603
Parent terms: is a carnitine transport; is a transmembrane transport
Aspect: biological process
Evidence codes: IBA biological aspect of ancestor; IDA direct assay; IEA electronic annotation

Genes annotated directly (4):
- PA5095 (ABC transporter permease): involved in, IBA
- PA5376 (ABC transporter ATP-binding protein): involved in, IDA PMID:21478341
- PA5378 (hypothetical protein): involved in, IDA PMID:21478341
- PA5377 (ABC transporter permease): involved in, IDA PMID:21478341; IBA

Genes annotated directly: involved in, IEA (5):
- PA3888 (ABC transporter permease)
- PA3889 (ABC transporter)
- PA3890 (ABC transporter permease)
- PA3891 (ABC transporter ATP-binding protein)
- PA5388 (hypothetical protein)
